Organism: Homo sapiens
Source: miEAA, GO Annotations indirect mature

microRNAs (420):
hsa-miR-5190, hsa-miR-30c-1-3p, hsa-miR-6801-5p, hsa-miR-4524b-5p, hsa-miR-4706, hsa-miR-5197-5p, hsa-miR-1273h-5p, hsa-miR-3151-5p, hsa-miR-651-3p, hsa-miR-30c-2-3p, hsa-miR-7111-5p, hsa-miR-6830-3p, hsa-miR-5186, hsa-miR-4693-3p, hsa-miR-1321, hsa-miR-1226-3p, hsa-miR-5690, hsa-miR-8087, hsa-miR-6818-3p, hsa-miR-4524b-3p, hsa-miR-6870-5p, hsa-miR-6790-5p, hsa-miR-574-5p, hsa-miR-4757-5p, hsa-miR-6851-5p,
hsa-miR-635, hsa-miR-192-5p, hsa-miR-197-3p, hsa-miR-6780a-5p, hsa-miR-3156-5p, hsa-miR-4784, hsa-miR-4522, hsa-miR-199a-5p, hsa-miR-4673, hsa-miR-4672, hsa-miR-1275, hsa-miR-5193, hsa-miR-92b-3p, hsa-miR-3972, hsa-miR-4423-3p, hsa-miR-548x-3p, hsa-miR-1323, hsa-miR-323b-3p, hsa-miR-1260a, hsa-miR-124-3p, hsa-miR-3650, hsa-miR-3121-5p, hsa-miR-6884-5p, hsa-miR-6890-3p, hsa-miR-766-5p,
hsa-miR-6797-5p, hsa-miR-3940-5p, hsa-miR-6125, hsa-miR-6870-3p, hsa-miR-6799-5p, hsa-miR-107, hsa-miR-542-3p, hsa-miR-3190-5p, hsa-miR-128-3p, hsa-miR-3929, hsa-miR-5692a, hsa-miR-4523, hsa-miR-6736-3p, hsa-miR-7114-5p, hsa-miR-6875-3p, hsa-miR-877-5p, hsa-miR-6727-3p, hsa-miR-3150b-3p, hsa-miR-3659, hsa-miR-3680-5p, hsa-miR-3689d, hsa-miR-371a-5p, hsa-miR-939-5p, hsa-miR-6511b-3p, hsa-miR-6720-5p,
hsa-miR-4714-3p, hsa-miR-6512-3p, hsa-miR-6744-3p, hsa-miR-642a-5p, hsa-miR-646, hsa-miR-3177-3p, hsa-miR-4270, hsa-miR-548o-3p, hsa-miR-7161-5p, hsa-miR-451b, hsa-miR-1343-5p, hsa-miR-7160-5p, hsa-miR-6849-3p, hsa-miR-3154, hsa-miR-4489, hsa-miR-6499-3p, hsa-miR-4728-5p, hsa-miR-4284, hsa-miR-153-5p, hsa-miR-455-3p, hsa-miR-5192, hsa-miR-25-3p, hsa-miR-3654, hsa-miR-1915-3p, hsa-miR-329-5p,
hsa-miR-6893-5p, hsa-miR-6777-5p, hsa-miR-3194-5p, hsa-miR-4762-5p, hsa-miR-520a-5p, hsa-miR-4659b-3p, hsa-miR-4642, hsa-miR-548p, hsa-miR-940, hsa-miR-6799-3p, hsa-miR-6784-3p, hsa-miR-5698, hsa-miR-4641, hsa-miR-6892-3p, hsa-miR-218-5p, hsa-miR-4722-5p, hsa-miR-4326, hsa-miR-7152-3p, hsa-miR-4696, hsa-miR-7703, hsa-miR-4632-3p, hsa-miR-944, hsa-miR-149-3p, hsa-miR-6131, hsa-miR-3124-5p,
hsa-miR-373-5p, hsa-miR-6124, hsa-miR-5584-5p, hsa-miR-4649-3p, hsa-miR-185-5p, hsa-miR-6881-3p, hsa-miR-3173-5p, hsa-miR-1231, hsa-miR-518c-5p, hsa-miR-6768-5p, hsa-miR-3064-5p, hsa-miR-7847-3p, hsa-miR-6808-5p, hsa-miR-765, hsa-miR-6791-3p, hsa-miR-6511a-3p, hsa-miR-2277-3p, hsa-miR-6832-5p, hsa-miR-6827-5p, hsa-miR-5681b, hsa-miR-3689c, hsa-miR-4269, hsa-miR-6855-5p, hsa-miR-1299, hsa-miR-4659a-3p,
hsa-miR-663b, hsa-miR-548c-3p, hsa-miR-509-3-5p, hsa-miR-6128, hsa-miR-766-3p, hsa-miR-4524a-5p, hsa-miR-548g-5p, hsa-miR-548am-3p, hsa-miR-1247-3p, hsa-miR-4439, hsa-miR-96-5p, hsa-miR-6761-5p, hsa-miR-1976, hsa-miR-1470, hsa-let-7c-5p, hsa-miR-6742-3p, hsa-miR-6889-5p, hsa-miR-6888-3p, hsa-miR-6890-5p, hsa-miR-3652, hsa-miR-3622b-5p, hsa-miR-4327, hsa-miR-214-3p, hsa-miR-498-5p, hsa-miR-675-5p,
hsa-miR-1249-5p, hsa-miR-4505, hsa-miR-4430, hsa-miR-7113-5p, hsa-miR-4723-5p, hsa-miR-203a-3p, hsa-miR-492, hsa-miR-4464, hsa-miR-5787, hsa-miR-6788-5p, hsa-miR-3619-5p, hsa-miR-32-5p, hsa-miR-3911, hsa-miR-6077, hsa-miR-6857-3p, hsa-miR-4644, hsa-miR-6801-3p, hsa-miR-4739, hsa-miR-890, hsa-miR-155-5p, hsa-miR-616-3p, hsa-miR-503-5p, hsa-miR-33b-5p, hsa-miR-511-5p, hsa-miR-6134,
hsa-miR-764, hsa-miR-3136-5p, hsa-miR-4526, hsa-miR-548aq-3p, hsa-miR-4432, hsa-miR-4512, hsa-miR-431-5p, hsa-miR-548ah-3p, hsa-miR-6757-5p, hsa-miR-216a-5p, hsa-miR-1910-3p, hsa-miR-485-5p, hsa-miR-4768-3p, hsa-miR-6855-3p, hsa-miR-638, hsa-miR-6165, hsa-miR-1236-3p, hsa-miR-6785-5p, hsa-miR-6883-5p, hsa-miR-182-5p, hsa-miR-636, hsa-miR-24-3p, hsa-miR-2276-5p, hsa-miR-875-3p, hsa-miR-4435,
hsa-miR-1272, hsa-miR-7161-3p, hsa-miR-6842-3p, hsa-miR-6810-3p, hsa-miR-371b-5p, hsa-miR-3161, hsa-miR-6750-3p, hsa-miR-6862-3p, hsa-miR-450b-5p, hsa-miR-4513, hsa-miR-3176, hsa-miR-4749-5p, hsa-miR-33a-5p, hsa-miR-625-5p, hsa-miR-4301, hsa-miR-888-3p, hsa-miR-5093, hsa-miR-328-3p, hsa-miR-6867-5p, hsa-miR-324-3p, hsa-miR-761, hsa-miR-30d-3p, hsa-miR-644a, hsa-miR-103a-3p, hsa-miR-590-3p,
hsa-miR-4658, hsa-miR-3660, hsa-miR-4507, hsa-miR-5010-3p, hsa-miR-4537, hsa-miR-4709-3p, hsa-miR-616-5p, hsa-miR-4441, hsa-miR-5582-5p, hsa-miR-3612, hsa-miR-4722-3p, hsa-miR-331-3p, hsa-miR-340-3p, hsa-miR-8071, hsa-miR-193b-5p, hsa-miR-15a-5p, hsa-miR-3682-3p, hsa-miR-548x-5p, hsa-miR-4756-5p, hsa-miR-6839-3p, hsa-miR-411-5p, hsa-miR-4667-3p, hsa-miR-4539, hsa-miR-188-3p, hsa-miR-6758-5p,
hsa-miR-372-5p, hsa-miR-4735-5p, hsa-miR-6856-5p, hsa-miR-548ae-3p, hsa-miR-2113, hsa-miR-6511b-5p, hsa-miR-134-3p, hsa-miR-6504-5p, hsa-miR-3663-5p, hsa-miR-134-5p, hsa-miR-525-5p, hsa-miR-548j-3p, hsa-miR-6840-3p, hsa-miR-205-3p, hsa-miR-6813-5p, hsa-miR-8485, hsa-miR-4306, hsa-miR-4775, hsa-miR-6836-3p, hsa-miR-7106-5p, hsa-miR-7973, hsa-miR-6774-5p, hsa-miR-3118, hsa-miR-16-5p, hsa-miR-4726-3p,
hsa-miR-196a-5p, hsa-miR-4701-3p, hsa-miR-6511a-5p, hsa-miR-3138, hsa-miR-4252, hsa-miR-4703-3p, hsa-miR-4520-3p, hsa-miR-215-5p, hsa-miR-4418, hsa-miR-548aj-3p, hsa-miR-6501-3p, hsa-miR-7108-5p, hsa-miR-4279, hsa-miR-1225-3p, hsa-miR-26b-5p, hsa-miR-7844-5p, hsa-miR-1913, hsa-miR-4466, hsa-miR-887-5p, hsa-miR-4474-3p, hsa-miR-4447, hsa-miR-4695-3p, hsa-miR-505-5p, hsa-miR-1324, hsa-miR-106b-5p,
hsa-miR-6880-5p, hsa-miR-3180-5p, hsa-miR-4779, hsa-miR-6516-5p, hsa-miR-3922-3p, hsa-miR-4638-3p, hsa-miR-4793-3p, hsa-miR-363-3p, hsa-miR-1306-5p, hsa-miR-503-3p, hsa-miR-6811-5p, hsa-miR-4746-3p, hsa-miR-4665-5p, hsa-miR-4661-3p, hsa-miR-1244, hsa-miR-3689b-3p, hsa-miR-6736-5p, hsa-miR-627-3p, hsa-miR-4433a-3p, hsa-miR-6742-5p, hsa-miR-6764-5p, hsa-miR-4323, hsa-miR-3689a-3p, hsa-miR-147a, hsa-miR-4496,
hsa-miR-6509-5p, hsa-miR-490-5p, hsa-miR-92a-3p, hsa-miR-6829-3p, hsa-miR-6749-3p, hsa-miR-30e-3p, hsa-miR-6827-3p, hsa-miR-548u, hsa-miR-1229-3p, hsa-miR-1184, hsa-miR-30a-3p, hsa-miR-509-5p, hsa-miR-6747-3p, hsa-miR-1262, hsa-miR-548f-5p, hsa-miR-150-5p, hsa-miR-1285-5p, hsa-miR-3156-3p, hsa-miR-3613-3p, hsa-miR-1202, hsa-miR-4525, hsa-miR-6796-5p, hsa-miR-3937, hsa-miR-3184-5p, hsa-miR-7158-3p,
hsa-miR-3170, hsa-miR-3924, hsa-miR-6085, hsa-miR-3120-5p, hsa-miR-4645-5p, hsa-miR-6776-5p, hsa-miR-508-5p, hsa-miR-6715b-5p, hsa-miR-6778-3p, hsa-miR-1827, hsa-miR-6780a-3p, hsa-miR-423-5p, hsa-miR-30b-3p, hsa-miR-6752-3p, hsa-miR-4763-3p, hsa-miR-335-5p, hsa-miR-4472, hsa-miR-4478, hsa-miR-1260b, hsa-miR-6754-5p, hsa-miR-3664-5p, hsa-miR-548aj-5p, hsa-miR-95-5p, hsa-miR-660-3p, hsa-miR-484,
hsa-miR-3655, hsa-miR-5007-5p, hsa-miR-1207-5p, hsa-miR-7156-3p, hsa-miR-7111-3p, hsa-miR-650, hsa-miR-1304-3p, hsa-miR-661, hsa-miR-3162-3p, hsa-miR-665, hsa-let-7b-5p, hsa-miR-367-3p, hsa-miR-4802-5p, hsa-miR-4748, hsa-miR-4469, hsa-miR-526b-5p, hsa-miR-7-5p, hsa-miR-5010-5p, hsa-miR-4324, hsa-miR-6779-5p

microRNA set: transport (GO:0006810)
